Organism: Macaca mulatta
Source: Gene Ontology annotations
Aspect: cellular component
Evidence codes: IBA biological aspect of ancestor; IEA electronic annotation

Genes annotated directly (5):
- VPS18: part of, IEA
- VPS11: part of, IEA
- VPS8: part of, IBA; IEA
- TGFBRAP1 (transforming growth factor beta receptor associated protein 1): part of, IEA; IBA
- VPS33A: part of, IBA; IEA

GO term: CORVET complex
A multimeric protein complex that acts as an endosomal tethering complex (CORVET = class C core vacuole/endosome tethering) by cooperating with Rab GTPases to capture endosomal vesicles and trap them prior to the action of SNAREs; the complex is involved in endo-lysosomal biogenesis and required for transport between endosome and vacuole. The Saccharomyces cerevisiae complex contains Vps8p, Vps3p, Pep5p, Vps16p, Pep3p, and Vps33p.
Identifier: GO:0033263
Parent terms: is a vesicle tethering complex; part of endosome
